Organism: Homo sapiens
Source: Harmonizome dataset GO Biological Process Annotations 2015
Set type: biological process

Genes (86):
AARS1 ARG1 ASCL1 ASNS ASS1 ATP6V0E1 BAD BCHE BCL2L1 BDNF CAPN2 CCL2 CCN2 CDH1 CDKN1B CDO1 CEBPB CFL1 CHUK COL16A1 COL1A1 COL1A2 COL3A1 COL4A1 COL5A2
COL6A1 CPEB1 CPEB3 CPEB4 CPS1 CYBA DNMT1 DNMT3A DNMT3B EDN1 EGFR GIP GPRC6A GPX1 GSN GSS ICAM1 IL6 IPO5 LAMTOR1 LAMTOR2 LAMTOR3 LAMTOR4 LAMTOR5 LRP6
LYN MGMT MMP2 MMP3 MTHFR MTOR NEURL1 NRF1 NSMF OGG1 PDGFC PDGFD PDGFRA PDX1 PIK3C3 PPARGC1A RELA RPS6KB1 RPTOR RRAGA RRAGB RRAGC RRAGD SH3BP4 SLC1A2
SLC38A9 SOCS1 SST TMBIM6 TNF TNFRSF1A TYMS UBR1 UBR2 XBP1 ZEB1

Gene list: response to amino acid
Any process that results in a change in state or activity of a cell or an organism (in terms of movement, secretion, enzyme production, gene expression, etc.) as a result of an amino acid stimulus. An amino acid is a carboxylic acids containing one or more amino groups. (Gene Ontology, GO_0043200)
Link: http://amigo.geneontology.org/amigo/term/GO:0043200
